# PLCD3

Organism: Homo sapiens
Source: Harmonizome dataset Pathway Commons Protein-Protein Interactions
Set type: interacting protein
Association: protein-protein associations from low-throughput or high-throughput protein-protein interaction data
Measurement: association by data aggregation

phospholipase C, delta 3. This gene encodes a member of the phospholipase C family, which catalyze the hydrolysis of phosphatidylinositol 4,5-bisphosphate to generate the second messengers diacylglycerol and inositol 1,4,5-trisphosphate (IP3). Diacylglycerol and IP3 mediate a variety of cellular responses to extracellular stimuli by inducing protein kinase C and increasing cytosolic Ca(2+) concentrations. This enzyme localizes to the plasma membrane and requires calcium for activation. Its activity is inhibited by spermine, sphingosine, and several phospholipids. [provided by RefSeq, Jul 2008] (NCBI Entrez Gene Database, 113026)

Genes (571):
ACACA, ACSL4, ACSS2, ACTA2, ACTB, ACTG1, ACTN1, AGR2, AIMP1, AIMP2, AKAP1, AKAP8, ALYREF, ANPEP, ANXA11, ANXA2, ANXA7, AP1B1, AP3S1, ARCN1, ARF1, ARFGEF2, ARHGAP1, ARHGDIB, ARRB1,
ASAH1, ASPH, ATAD3A, ATP5F1A, ATP5F1C, ATP5F1D, ATP5PD, ATP6V1B2, ATP6V1H, BABAM2, BAG6, BCAS2, BCLAF1, BMS1, BPNT1, BYSL, BZW1, BZW2, C11orf58, C1QBP, CAND1, CAPG, CAPRIN1, CAPZA1, CAPZA2,
CAPZB, CASP3, CAVIN1, CAVIN3, CBS, CCDC22, CCDC86, CD9, CDC42, CDC5L, CES2, CFL1, CIRBP, CKAP4, CLTA, CLTC, CLTCL1, CNP, COASY, COG1, COG4, COG6, COPA, COPB1, COPB2,
COPG1, COPG2, COPS2, COPS3, COPS4, COPS5, COPS6, COPS7A, COPS7B, COPS8, COPZ1, CPSF1, CPSF2, CPSF6, CPSF7, CPT1A, CSE1L, CSTF3, CTCF, CUL2, CUL3, CUL4A, CYFIP1, DAP3, DARS1,
DAZAP1, DCTN2, DDOST, DDRGK1, DDX1, DDX17, DDX18, DDX21, DDX27, DDX28, DDX3X, DDX47, DDX5, DDX50, DDX54, DDX56, DDX6, DHCR24, DHX15, DHX9, DKC1, DNAAF5, DNAJC13, DNAJC9, DNM2,
DPY30, DRG1, DSTN, DTYMK, DYNC1H1, ECPAS, EFHD2, EFTUD2, EHD1, EIF2S1, EIF2S3, EIF3A, EIF3C, EIF3E, ELAVL1, ELMO1, EMG1, ENO1, EPB41L1, EPB41L2, EPRS1, ESF1, ESYT1, ESYT2, EWSR1,
EXOC4, EXOSC5, EXOSC6, EZR, FAM120A, FANCD2, FANCI, FAR1, FASN, FBL, FGFBP1, FIG4, FIP1L1, FLNA, FLNB, FLNC, FMR1, FNTB, FUBP1, FUS, FXR1, G3BP1, G3BP2, G6PD, GAPDH,
GDI1, GLMN, GNE, GNL2, GNL3, GPA33, GPATCH4, GPN1, GRWD1, GTF3C1, GTF3C2, GTF3C4, GTF3C5, GTPBP10, H1-10, H1-5, H4C6, HACD3, HADHA, HADHB, HARS2, HDLBP, HEXIM1, HMGB1, HNRNPA0,
HNRNPA1, HNRNPA2B1, HNRNPA3, HNRNPAB, HNRNPC, HNRNPD, HNRNPDL, HNRNPF, HNRNPH1, HNRNPK, HNRNPL, HNRNPM, HNRNPR, HNRNPU, HNRNPUL2, HP1BP3, HPSE, HSPA1B, HSPA8, HSPA9, HUWE1, IARS1, IGF2BP2, IGF2BP3, ILF2,
ILF3, IPO4, IPO5, IQGAP1, IQGAP2, IQGAP3, ITPR1, ITPR2, ITPR3, KARS1, KCTD12, KHSRP, KIF5B, KLC4, KNTC1, KPNA2, KPNB1, LAMA5, LAP3, LARP1, LARP4, LARS1, LASP1, LDHA, LGALS4,
LRPPRC, LRRC59, LTN1, LYAR, MAGT1, MAP7, MAPK3, MAPK8, MARK2, MARS1, MATR3, MCM3, MCM5, MICU2, MINPP1, MOGS, MPHOSPH10, MRM1, MROH1, MRPL12, MRPL15, MRPL18, MRPL40, MRPL41, MRPS12,
MRPS14, MRPS15, MRPS17, MRPS18B, MRPS23, MRPS26, MRPS27, MRPS28, MRPS31, MRPS7, MRPS9, MSN, MTDH, MTREX, MVB12A, MX1, MYBBP1A, MYH11, MYH14, MYH9, MYL12B, MYL6, MYL6B, MYO1B, MYO1C,
MYO1E, MYO1F, MYO6, NAA38, NADSYN1, NAP1L1, NARS1, NAT10, NCAPD3, NCKAP1, NEDD4, NIPSNAP1, NOA1, NOC2L, NOC3L, NOC4L, NOM1, NONO, NOP14, NOP16, NOP53, NOP56, NOP9, NPM1, NSUN2,
NTPCR, NUCLEOLIN, NUDT21, OLA1, OSBP, OXSR1, PABPC1, PABPN1, PAICS, PCBP1, PCNA, PDCD6, PDIA3, PDXK, PES1, PFKFB2, PFKL, PFKM, PFKP, PHGDH, PIP4K2C, PKM, PKP3, PLA2G4A, PLEK2,
PLIN3, PLK1, PLRG1, PLS1, PNO1, PNPLA6, POLR1A, POLR1C, POLR1G, POLR2E, POLRMT, POP1, PPIA, PPIB, PPP1R10, PPP2R1A, PRDX1, PRKCA, PRKDC, PRMT1, PRPF19, PRPF3, PRPF4, PRPF6, PRPS2,
PTBP1, PTCD3, PTER, PUF60, PUM3, PUS1, PYGB, QARS, RAB10, RAB11A, RAB11B, RAB5B, RAB5C, RAB7A, RAC1, RAC2, RACK1, RAN, RARS1, RBM14, RBM15, RBM19, RBM26, RBM3, RBM39,
RBM42, RBMX, RCC2, RPL10, RPL15, RPL17, RPL18, RPL19, RPL21, RPL22, RPL23, RPL23A, RPL24, RPL26, RPL26L1, RPL27, RPL27A, RPL3, RPL31, RPL32, RPL35, RPL36, RPL38, RPL4, RPL5,
RPL6, RPL7A, RPL8, RPLP2, RPN1, RPS10, RPS11, RPS12, RPS13, RPS14, RPS15, RPS15A, RPS17, RPS18, RPS2, RPS23, RPS24, RPS25, RPS26, RPS27, RPS28, RPS29, RPS3, RPS3A, RPS4X,
RPS6, RPS7, RPS8, RPS9, RPSA, RRP12, RSL1D1, RSU1, RTCB, RTRAF, SART1, SCP2, SDAD1, SEC23A, SEPTIN2, SEPTIN7, SEPTIN9, SERBP1, SERPINB1, SERPINB6, SET, SF3B1, SF3B2, SF3B3, SFPQ,
SGPL1, SGTA, SKIL, SLC1A3, SLC25A3, SLC27A2, SLC3A2, SLIRP, SLTM, SMG1, SNRNP200, SNRNP70, SNRPA1, SNRPB2, SNRPC, SNRPD1, SNRPD2, SNRPD3, SNX2, SOX15, SPTAN1, SPTBN1, SREK1, SRP14, SRP68,
SRP72, SRP9, SRPRB, SRSF11, SSR4, ST13P4, STARD10, STAT1, STAT3, STRN3, SUPT16H, SYNCRIP, SYNE1, TAF15, TAGLN2, TALDO1, TARDBP, TARS2, TFB2M, THRAP3, TIAL1, TJP1, TKFC, TLN1, TMPO,
TNPO1, TOP1, TP53I3, TPM3, TPT1, TRIM28, TRMT112, TRMT6, TRMT61A, TSLIG3B, TSR1, TTC39B, TUBB, TUFM, U2AF2, UBA1, UBA52, UBC, UBE2O, UBQLN1, UBXN1, UFL1, UNC45A, USP10, USP39,
UTP14A, UTP23, UTP3, VAC14, VPS35, VSNL1, WDR11, XPO1, XPO5, XPO7, XPOT, XRN2, YBX1, YBX3, ZC3H4, ZC3HAV1, ZCCHC3, ZFP91, ZNF326, ZNF787, ZW10

Link: http://www.ncbi.nlm.nih.gov/gene/113026
